# ZBTB49 (zinc finger and BTB domain containing 49)

Organism: Homo sapiens
Source: ChEA3 tissue library, upper GI
Content: genes co-expressed with the factor in samples of this tissue

Co-expressed genes (300):
ADGRB1, DSTNP1, CPB2, RP1-179N16.3, RP11-196G11.1, MBLAC1, RP11-345K20.2, AC007790.4, EEF1A1P15, PGBDF, FGFBP2, RSL24D1P6, GEMIN8P3, RP1-66C13.4, RP11-179D22.1, GSTA11P, CAMK2N2, RP11-498D10.8, SNRPCP17, PDZD4, EIF3LP2, RBM11, SMLR1, AC026150.6, OR7E66P,
EQTN, RAB39B, MTCO1P42, CIMAP1C, TRIM46, NWD2, RPL4P2, RP4-800M22.4, MMP17, SLC18A3, RP11-12A2.1, GCNT7, TSPAN16, NOS1AP, PNMA8B, HMGN1P18, RAB6D, RPL6P25, RPL5P12, RPL21P110, CHL1, RP11-325P15.2, STX1A, SYN1, KLC1,
RP11-449H3.1, OR4K2, GAPDHP60, DRD5, LORICRIN, MGAT4D, ANKRD30A, CTD-2272G21.2, SNPH, SLC24A5, GRAMD1B, MMP21, TMEM233, THAP8, RCOR2, PDE2A, SLC4A1APP1, MARCHF2, RP11-562I5.1, ZNF343, MIGA2, TLCD3B, DBIL5P, RP11-481A20.10, RPL23AP44,
ATP5MGP2, SLC19A4P, CTD-2384B9.1, RPP38, AC009336.19, RP11-768G7.1, AC068724.1, ASS1P7, NRDC, ZSWIM3, HMGB1P12, CCDC51, RP11-562I5.2, KRT18P32, MTND4P34, KNCN, RPL12P6, RP11-166B14.1, FBXL16, MAP3K19, ADAMTS7P3, NACA3P, ENTPD5, MIPEPP1, GDF1,
KRTAP9-8, AMER2, RP11-763B22.3, RPL10AP2, SLC68A1, DLX6, UQCRBP2, PPFIA3, DHX58, PTPRG, HSP90AB3P, HAUS6, ZC3H12C, FLOT2, NAA80, OR12D3, CDCA8, KCTD5, CRHBP, RUNDC3B, ARVCF, TMEM160, DDX54, PRSS53, TUBA5P,
CTD-2616J11.11, TCEAL3, SULT1C5P, GTF2IP1, TMX4, FARSA, ELOVL2, ATP2B2, SLC2A11, FSD1, ZNF529, ANKRD29, CDK5R1, AC007000.10, RP4-756H11.5, RP11-460I13.6, HNRNPRP1, PAH, GKAP1, RP11-18B3.2, ACR, MATCAP2, RP11-778J16.2, NUDT18, BTF3P8,
MMP23A, RP4-814D15.2, GAB4, CLIC1P1, SOCS4, TNFRSF6B, JPH3, CHGB, RP11-548H18.2, RMC1, DCLK1, DYNLRB1, CTD-2207O23.12, NPY6RP, AP004290.1, NAALADL1, RP11-507E23.1, CTD-2528L19.4, VAT1, S100G, SLC26A10P, KMT5B, AL031664.1, RP11-145E5.5, KPTN,
SNAPC2, SLC25A52, LYRM9, DCT, AC098828.3, RPS27AP3, CDKN2D, N4BP1, RPL23AP29, CGREF1, RPL21P8, RP11-551L14.7, TTC9B, HCRTR2, CLPTM1, STX12, CAB39, STMN4, MOSPD1, RP11-254B13.4, PSMD14, CDIP1, ATP6V1G2, ZIC2, RP11-3K24.3,
B4GALT2, CSNK1E, ATP8A2, DAGLA, TMEM200A, RBM19, KLHL25, SALL2, FN3KRP, SIRT6, COPS3, CHRFAM7A, MAP7, ZNF641, AZU1, RP11-173M1.5, CLSTN3, USP20, RPL7AP69, GTF2IRD2P1, LRWD1, HNRNPR, RAPGEF6, ASCL2, ZNF202,
ALMS1, WASHC4, PRIMA1, B4GALNT1, SVOPL, RP11-471G13.5, RP11-133N21.7, LINC02693, INA, RP11-274B21.1, MDGA2, LIX1, CD9, STK26, FRG2C, MARS1, SYT11, AFG2B, ZSCAN12, RPL21P28, TARS1, MAP10, MAP2, SOX15, WSCD2,
COPB2, NACAD, MYPOP, CCDC73, PSMB6, PAX6, ZCCHC12, RP11-541M12.3, SLC5A8, SEC14L1P1, RP11-22B23.1, SMAD4, ZSWIM6, ING4, CHST7, QRFPR, ST13P11, C20orf96, RP11-159F24.2, PEX39, C5orf46, TSSK4, SYNCRIP, PKIA, SOX4,
RP11-690D19.1, CPNE7, SSBP3, ZNF205, TRAPPC2B, NOL11, RPL29P19, RTN1, FBXL21P, KICS2, CPA6, TRBV7-1, ARL8A, ENDOG, NMNAT2, AC073109.2, FAM222A, ATRN, RP11-640N20.8, AC016142.1, AC104981.1, AL133335.1, FIMP1, BICD1, USP50
